Organism: Aspergillus nidulans FGSC A4
Source: Gene Ontology annotations
Aspect: molecular function
Evidence codes: IEA electronic annotation

Genes annotated directly (1):
- ANIA_06297 (cytochrome c oxidase assembly protein): enables, IEA

GO term: cuprous ion binding
Binding to a cuprous ion, copper(1+).
Identifier: GO:1903136
Synonyms: copper(1+) binding; Cu(+) binding; Cu(I) binding
Parent terms: is a copper ion binding
